Organism: Homo sapiens
Source: Enrichr library PFOCR Pathways 2023
Set type: genes read from a pathway figure of a published paper
Resource: https://pfocr.wikipathways.org/

Genes (65):
OAS1G, STAT3, IFI207, IL4R, USP18, STAT4, ISG15, IL21R, CGAS, DTX3L, RUNX3, IFI211, PLSCR1, CTSZ, IFI205, MAVS, IFI16, IFNA11, IFNA5, IRF3, IFIT1BL2, IFI208, IFNA1, CD80, IFI209,
IFNA14, IFNA6, IFI204, CD86, CXCR5, MNDAL, IFITM1, OAS1, IFNG, MX1, TBK1, IFNA12, BCL6, IRF9, IFNA9, TYK2, IFIT1, IFI206, IFI44L, IFNA13, SOCS1, JAK2, IFNA2, STAT2, CD40,
OAS1A, IFNA16, IFNAB, IFI203-PS, IFIT1BL1, IFNA4, IFI203, IFI214, ICOS, IFI213, IFNA7, DDX60, IL6R, IFNA15, CD28

Set: PMC7410168 F5
Study: PMC7410168
